Hyperphenylalaninemia Due to 6-Pyruvoyltetrahydropterin Synthase Deficiency (ptps)
Mus musculus, SMPDB, Enrichment Map gene sets

Identifier: SMP0000488
Note: members projected from human orthologs

Genes (8):
Akr1b1, Cbr1, Dhfr, Gch1, Gchfr, Pts, Qdpr, Spr
